distal myopathy
Xenopus tropicalis, Alliance of Genome Resources disease annotations

A muscular dystrophy that is characterized by predominant weakness and atrophy beginning in the feet and/or hands.

Identifier: DOID:11720
Synonyms: distal muscle weakness; distal muscular dystrophies; distal muscular dystrophy; distal myopathy, early-onset, autosomal dominant; distal myopathy, late hereditary; distal myopathy, Markesbery Griggs type
Parent terms: is a muscular dystrophy
Child terms with annotated genes: amyotrophic lateral sclerosis type 21 (1); distal myopathy 1 (1); Miyoshi muscular dystrophy (2); GNE myopathy (1); distal myopathy with rimmed vacuoles (1); tibial muscular dystrophy (1); distal myopathy with anterior tibial onset (1); myofibrillar myopathy 9 (1); distal myopathy 3 (1); distal myopathy 4 (3); distal myopathy Tateyama type (2); spinal muscular atrophy with progressive myoclonic epilepsy (1)
Evidence codes: IEA electronic annotation

Associated genes (19):
- dnajb4 (DnaJ heat shock protein family (Hsp40) member B4): implicated via orthology, IEA based on Dnajb4 (Mmu)
- dysfl (dysferlin like): implicated via orthology, IEA based on Dysf (Mmu)
- ldb3 (LIM domain binding 3): implicated via orthology, IEA based on LDB3 (Hsa)
- LOC100485637 (myosin-7): implicated via orthology, IEA based on Mhc (Dme)
- LOC100493121 (myosin-4): implicated via orthology, IEA based on Mhc (Dme)
- LOC100495065 (myosin-3): implicated via orthology, IEA based on Mhc (Dme)
- LOC100495212 (myosin-4-like): implicated via orthology, IEA based on Mhc (Dme)
- LOC100495802 (myosin-4-like): implicated via orthology, IEA based on Mhc (Dme)
- LOC100495968 (myosin-4): implicated via orthology, IEA based on Mhc (Dme)
- LOC101730386 (myosin-4-like): implicated via orthology, IEA based on Mhc (Dme)
- myh13 (myosin, heavy chain 13, skeletal muscle): implicated via orthology, IEA based on Mhc (Dme)
- myh15 (myosin heavy chain 15): implicated via orthology, IEA based on Mhc (Dme)
- myh2 (myosin, heavy chain 2, skeletal muscle, adult): implicated via orthology, IEA based on Mhc (Dme)
- myh3 (myosin, heavy chain 3, skeletal muscle, embryonic): implicated via orthology, IEA based on Mhc (Dme)
- myh4 (myosin, heavy chain 4, skeletal muscle): implicated via orthology, IEA based on Mhc (Dme)
- myh4l (myosin heavy chain 4 like): implicated via orthology, IEA based on Mhc (Dme)
- myh7b (myosin, heavy chain 7B, cardiac muscle, beta): implicated via orthology, IEA based on Mhc (Dme)
- myh7l (myosin, heavy chain 7, cardiac muscle, beta): implicated via orthology, IEA based on Mhc (Dme)
- myh8 (myosin, heavy chain 8, skeletal muscle, perinatal): implicated via orthology, IEA based on Mhc (Dme)

Further genes annotated to more specific terms (12):
- hnrnpa1 (heterogeneous nuclear ribonucleoprotein A1)
- flna (filamin A)
- flnc (filamin C)
- matr3 (matrin 3)
- sqstm1 (sequestosome 1)
- gne (glucosamine (UDP-N-acetyl)-2-epimerase/N-acetylmannosamine kinase)
- cav3.2 (caveolin 3, gene 2)
- flnb (filamin B)
- asah1 (N-acylsphingosine amidohydrolase (acid ceramidase) 1)
- ttn (titin)
- cav3 (caveolin 3, gene 1)
- ano5 (anoctamin 5)
